# mastoiditis

Organism: Rattus norvegicus
Source: Rat Genome Database disease ontology annotations
Evidence codes: ISO sequence orthology

A middle ear disease characterized by an inflammation of the mucosal lining of the mastoid antrum and the mastoid air cell system inside the mastoid process.

Genes annotated directly (4):
- Tlr4 (toll-like receptor 4): ISO PMID:24690988
- Rela (RELA proto-oncogene, NF-kB subunit): ISO PMID:24690988
- Crp (C-reactive protein): disease progression, ISO PMID:22578647
- Tlr2 (toll-like receptor 2): ISO PMID:24690988

Identifier: DOID:0060322
Synonyms: mastoiditides
Parent terms: is a osteomyelitis; is a otitis media
